# double-strand break repair via alternative nonhomologous end joining

Organism: Escherichia coli K-12
Source: Gene Ontology annotations
Aspect: biological process
Evidence codes: IBA biological aspect of ancestor

An instance of double-strand break repair via nonhomologous end joining that is independent of factors important for V(D)J recombination (as opposed to classical nonhomologous end joining). It often results in a deletion with microhomology (i.e. 5-25bp homology) at the repair junction. Among different subclasses of nonhomologous end joining (NHEJ), alternative NHEJ appears to play a significant role in the etiology of mutations that arise during cancer development and treatment.

Genes annotated directly (1):
- yedK (genome maintenance protein): involved in, IBA

Identifier: GO:0097681
Synonyms: double-strand break repair via microhomology-mediated end joining
Parent terms: is a double-strand break repair via nonhomologous end joining
